Organism: Homo sapiens
Source: GeneSigDB
Tissue: Breast
Study organism: Human
Platform: Agilent_Human1A
Source paper: PMID 16936776, GeneList1

Genes (175):
TESK1, CHPT1, PRAME, MELK, LRRC17, EPHA2, PCNT, PDGFC, DTYMK, SMOC2, PPFIA1, PTTG1, RTKN2, CPNE4, CSRNP1, ATP6V0A4, LOXL1, SPARCL1, CDK1, SMARCA4, B3GNT3, CDCA8, PDX1, HIBADH, OR5M3,
CDK17, BAALC, EEF1E1, ZFP3, TXNIP, EIF4EBP1, RGCC, UBE2Z, MYRIP, PIGV, AMH, OR5B12, CEBPD, CILP, RACGAP1, CDC23, INTS10, IFT81, CLN5, NDUFS6, GSDMB, RAB22A, ROPN1L, NANOG, TPSAB1,
HS6ST2, LUM, SHANK3, MAGOHB, CTSK, TNNI2, C1S, LNPEP, DUSP5, ADCK5, ADGRG1, FIRRM, OTUD6B, MAD2L1, FADD, ETFB, CARTPT, PSMD7, SOX11, NDC80, HSPA14, DNMT3B, CLCN2, EBP, OR4K13,
POLD1, SLC25A25, EDN3, PTPRF, SPAG5, CTSV, ANGPTL4, RPL3, BRCA1, SLC35B1, FANCA, MRPL13, RNASE9, SLC30A6, SEMA4C, SH3BGRL, DCN, NUCKS1, LIPF, CDCA5, TGFBR3, BPIFB1, CEP55, MBP, C3orf18,
CLDN1, TIMELESS, SFRP4, MAB21L4, KIF25-AS1, CBX7, NUDT10, A2M, UHRF1, MTFR2, ITSN2, BUB1, PSMG1, WIPI1, GOLGB1, DSCC1, SSR2, SHOX2, GAS6, NAE1, OMD, COCH, KCTD8, IL20RB, GALK2,
ASPM, ZWINT, RASIP1, SHMT2, RNFT2, MCM3, BMP7, SGTB, RBM7, PPIC, TAF1C, EXO1, MYBL2, TRIM24, PMP22, MCEE, PKMYT1, SPDEF, FBN1, MLLT1, SCAF4, CTPS1, ZMYND11, PALLD, RAD54L,
STX6, PLN, AQP5, FBLN1, TNNC2, SQLE, CDH11, BSPRY, E2F8, FA2H, FBXL6, PIKFYVE, LUC7L, SRPK1, PSMD2, ANXA5, AIF1L, CKMT1B, CSAG2, BTF3, C1R, GSE1, PARPBP, NASP, PSMD14

Signature: Breast_Naderi07_200genes
Table 1 the 70-gene signature (the ?Coxranked? signature)  which maximized the HR
